protein-RNA complex assembly
Saccharomyces cerevisiae S288C, Gene Ontology annotations

The aggregation, arrangement and bonding together of proteins and RNA molecules to form a ribonucleoprotein complex.

Identifier: GO:0022618
Synonyms: ribonucleoprotein complex assembly; RNA-protein complex assembly; RNP complex assembly
Parent terms: is a protein-containing complex assembly; is a protein-RNA complex organization; part of ribonucleoprotein complex biogenesis
Child terms with annotated genes: ribosomal large subunit assembly (56); ribosomal small subunit assembly (25); spliceosomal complex assembly (55); mRNA branch site recognition (4); generation of catalytic spliceosome for first transesterification step (9); generation of catalytic spliceosome for second transesterification step (13); cis assembly of pre-catalytic spliceosome (1); spliceosomal snRNP assembly (24); spliceosome conformational change to release U4 (or U4atac) and U1 (or U11) (4); spliceosomal conformational changes to generate catalytic conformation (24); small nucleolar ribonucleoprotein complex assembly (12); formation of translation initiation ternary complex (1); formation of translation preinitiation complex (11); formation of cytoplasmic translation initiation complex (9); mRNA splice site recognition (27); small-subunit processome assembly (2); 90S preribosome assembly (3); assembly of large subunit precursor of preribosome (8); RITS complex assembly (1)
Aspect: biological process
Evidence codes: IMP mutant phenotype

Genes annotated directly (1):
- THO1 (Tho1p): involved in, IMP PMID:16738307

Further genes annotated to more specific terms (195):
AAR2, BCD1, BRR1, BRR2, BRX1, BUD13, BUD27, CDC40, CEF1, CKA1, CKA2, CKB1, CKB2, CLF1, CUS1, CUS2, CWC2, CWC24, DBP10, DRS1, ESF2, ETS1-1, ETS1-2, EXO84, FUN12,
GCD11, HCR1, HIT1, HPM1, HSC82, HSH155, HSH49, HSP82, IPI1, IPI3, IST3, ISY1, LEA1, LIN1, LOT5, LSG1, LSM4, LSR1, LUC7, MAK11, MAK21, MAM33, MRD1, MRH4, MRM2,
MRPL4, MRT4, MSL1, MSL5, MTG1, MTG2, MUD1, MUD2, NAF1, NAM8, NCL1, NHP2, NIP1, NIP7, NOC4, NOG1, NOP14, NOP2, NOP53, NSR1, PAT1, PIH1, PML1, POL5, PRP11,
PRP16, PRP18, PRP19, PRP2, PRP21, PRP22, PRP24, PRP28, PRP3, PRP31, PRP38, PRP39, PRP4, PRP40, PRP42, PRP45, PRP5, PRP6, PRP8, PRP9, PRT1, PWP2, RDN18-1, RDN18-2, RDS3,
REA1, REX4, RIX1, RLP24, RPF2, RPG1, RPL10, RPL11A, RPL11B, RPL12A, RPL12B, RPL14A, RPL14B, RPL15A, RPL15B, RPL25, RPL3, RPL33A, RPL36A, RPL36B, RPL40A, RPL40B, RPL5, RPL6A, RPL6B,
RPP0, RPS0A, RPS0B, RPS11A, RPS11B, RPS12, RPS14A, RPS14B, RPS27A, RPS27B, RPS28A, RPS28B, RPS31, RRP5, RRP7, RSA1, RSA3, RSA4, RSE1, RSM22, RVB1, RVB2, SAD1, SGF73, SHQ1,
SKY1, SLU7, SMB1, SMD1, SMD2, SMD3, SME1, SMX2, SMX3, SNP1, SNR14, SNR19, SNR6, SNR7-L, SNR7-S, SNU114, SNU13, SNU56, SNU71, SPB4, SPP381, SPP382, SPT5, SQT1, SSF1,
SSF2, SUB2, SUI1, SUI2, SUI3, SWT21, SYF1, TAH1, TIF11, TIF3, TIF34, TIF35, TIF5, TIF6, TMA64, UTP22, YHC1, YJU2, YSF3, YVH1
